Relations of Homo sapiens C16orf87 in curated interaction databases, through Pathway Commons

C16orf87 interacts with ANAPC1 (IntAct/BioGRID) [PMID 28514442, 33961781]; ANAPC10 (BioGRID) [PMID 33961781]; ANAPC13 (BioGRID) [PMID 33961781]; ANAPC16 (IntAct/BioGRID) [PMID 28514442, 33961781]; ANAPC2 (IntAct/BioGRID) [PMID 28514442, 33961781]; ANAPC4 (IntAct/BioGRID) [PMID 28514442, 33961781]; ANAPC5 (IntAct/BioGRID) [PMID 28514442, 33961781]; ANAPC7 (IntAct/BioGRID) [PMID 28514442, 33961781]; ANXA2 (IntAct) [PMID 30021884]; AR (IntAct/BioGRID) [PMID 33640491]; ARID5B (IntAct/BioGRID) [PMID 28514442, 33961781]; CDC16 (IntAct/BioGRID) [PMID 28514442, 33961781]; CDC23 (IntAct/BioGRID) [PMID 28514442, 33961781]; CDC26 (BioGRID) [PMID 33961781]; CDC27 (IntAct/BioGRID) [PMID 28514442, 33961781]; DR1 (BioGRID) [PMID 33961781]; ELAVL1 (BioGRID) [PMID 19322201]; FZR1 (IntAct/BioGRID) [PMID 28514442, 33961781]; H2AC11 (BioGRID) [PMID 33961781]; H2AC13 (BioGRID) [PMID 33961781]; H2AC15 (BioGRID) [PMID 33961781]; H2AC16 (BioGRID) [PMID 33961781]; H2AC17 (BioGRID) [PMID 33961781]; H2AC18 (BioGRID) [PMID 33961781]; H2AC19 (BioGRID) [PMID 33961781].
C16orf87 interacts with H2AC20 (BioGRID) [PMID 33961781]; H2AC4 (BioGRID) [PMID 33961781]; H2AC8 (BioGRID) [PMID 33961781]; H2AX (IntAct/BioGRID) [PMID 28514442, 33961781]; H2AZ1 (BioGRID) [PMID 33961781]; H2BC1 (IntAct/BioGRID) [PMID 26186194, 28514442, 33961781]; H2BC10 (BioGRID) [PMID 33961781]; H2BC26 (BioGRID) [PMID 33961781]; H2BC4 (BioGRID) [PMID 33961781]; H2BC6 (BioGRID) [PMID 33961781]; H2BC7 (BioGRID) [PMID 33961781]; H2BC8 (BioGRID) [PMID 33961781]; H4C1 (BioGRID) [PMID 30804502]; H4C11 (BioGRID) [PMID 30804502]; H4C12 (BioGRID) [PMID 30804502]; H4C13 (BioGRID) [PMID 30804502]; H4C14 (BioGRID) [PMID 30804502]; H4C15 (BioGRID) [PMID 30804502]; H4C16 (BioGRID) [PMID 30804502]; H4C2 (BioGRID) [PMID 30804502]; H4C3 (BioGRID) [PMID 30804502]; H4C4 (BioGRID) [PMID 30804502]; H4C5 (BioGRID) [PMID 30804502]; H4C6 (BioGRID) [PMID 30804502]; H4C8 (BioGRID) [PMID 30804502].
C16orf87 interacts with H4C9 (BioGRID) [PMID 30804502]; HDAC1 (IntAct/BioGRID) [PMID 23752268, 28514442, 33961781, 35271311]; HDAC2 (IntAct/BioGRID) [PMID 23752268, 33961781, 35271311]; KAT5 (IntAct) [PMID 32814053]; LMO3 (IntAct) [PMID 32814053]; MAGEA12 (IntAct/BioGRID) [PMID 25416956, 32296183]; MIER1 (IntAct/BioGRID) [PMID 28514442, 33961781]; MIER2 (IntAct/BioGRID) [PMID 28514442, 33961781]; MIER3 (IntAct/BioGRID) [PMID 28514442, 33961781]; MOV10 (BioGRID) [PMID 22658674]; NEK2 (IntAct/BioGRID) [PMID 28514442]; PPIA (IntAct) [PMID 32814053]; RIGI (BioGRID) [PMID 32513696]; SETDB1 (IntAct) [PMID 32814053]; SRRM4 (IntAct/BioGRID) [PMID 32296183]; VRK3 (BioGRID) [PMID 33961781]; YWHAG (IntAct) [PMID 32814053]; ZBTB38 (BioGRID) [PMID 29490077]; ZRANB1 (BioGRID) [PMID 35944360].